Compound: AMBROXOL
Species: Homo sapiens
Database: Probes & Drugs

Targets (13):
- TDP1 (tyrosyl-DNA phosphodiesterase 1): biochemical pActivity 5.15
- TBXA2R (thromboxane A2 receptor): biochemical pActivity 4.49
- CYP3A4 (cytochrome P450 family 3 subfamily A member 4): biochemical pActivity 4.6
- ALOX15 (arachidonate 15-lipoxygenase): biochemical pActivity 4.5
- SLC6A4 (solute carrier family 6 member 4): biochemical pActivity 5.19; cellular pActivity 5.6
- KCNH2 (potassium voltage-gated channel subfamily H member 2): biochemical pActivity 4.74
- AMPC: biochemical pActivity 6.45
- CNR1 (cannabinoid receptor 1): biochemical pActivity 8.92
- TSHR (thyroid stimulating hormone receptor): biochemical pActivity 5.0
- GBA1 (glucosylceramidase beta 1): biochemical pActivity 5.39; cellular pActivity 4.53
- LMNA (lamin A/C): biochemical pActivity 4.5
- HRH2 (histamine receptor H2): biochemical pActivity 5.2
- CYP2D6 (cytochrome P450 family 2 subfamily D member 6 (gene/pseudogene)): cellular pActivity 6.25
